# CHEMBL180966

Organism: Homo sapiens
Source: DSigDB
Evidence: ChEMBL activity

Targets (2):
- CYP2C19 (cytochrome P450 family 2 subfamily C member 19): AC50 6309.57 nM; Potency 6309.6 nM
- CYP2C9 (cytochrome P450 family 2 subfamily C member 9): Potency 2511.9 nM; AC50 2511.89 nM
